cell-cell junction maintenance
Drosophila melanogaster, Gene Ontology annotations

The maintenance of junctions between cells.

Identifier: GO:0045217
Synonyms: intercellular junction maintenance
Parent terms: is a cell junction maintenance; is a cell-cell junction organization
Child terms with annotated genes: adherens junction maintenance (8)
Aspect: biological process
Evidence codes: IBA biological aspect of ancestor; IMP mutant phenotype; TAS traceable author statement

Genes annotated directly (2):
- bark (bark beetle): involved in, IMP PMID:25704509; IBA
- jar (jaguar): involved in, TAS PMID:12620217

Further genes annotated to more specific terms (8):
- cno (canoe)
- crb (crumbs)
- Csk (C-terminal Src kinase)
- p120ctn (p120 catenin)
- Patj (patj)
- Rab11 (Rab11)
- Rho1 (Rho1)
- shi (shibire)
